# endocardial, heart

Organism: Homo sapiens
Source: Human Reference Atlas ASCT+B tables
Organ: heart

Gene markers (5):
CDH5 NPR3 PCDH7 PECAM1 VWF

Located in: coronary sinus valve; cardiac muscle tissue of interatrial septum; left ventricle myocardium; cardiac muscle tissue of interventricular septum; right ventricle myocardium; tricuspid valve; pulmonary valve; mitral valve
